GO term: intracellular canaliculus
Species: Canis lupus familiaris
Database: Gene Ontology annotations
Description: An apical plasma membrane part that forms a narrow enfolded luminal membrane channel, lined with numerous microvilli, that appears to extend into the cytoplasm of the cell. A specialized network of intracellular canaliculi is a characteristic feature of parietal cells of the gastric mucosa in vertebrates.
Identifier: GO:0046691
Synonyms: canalicular membrane
Parent terms: is a cellular anatomical structure; part of apical plasma membrane
Aspect: cellular component
Evidence codes: IEA electronic annotation; ISS sequence or structural similarity

Genes annotated directly (2):
- ABCB11 (ATP binding cassette subfamily B member 11): located in, ISS
- AQP8 (aquaporin 8): located in, IEA
